PMC5784573 F2
Homo sapiens, Enrichr library PFOCR Pathways 2023

Study: PMC5784573
Set type: genes read from a pathway figure of a published paper
Resource: https://pfocr.wikipathways.org/

Genes (18):
ATM, C3AR1, C5AR1, CCL12, CCL2, CD28, CD80, CD86, CGAS, CSF1, CXCL10, CXCL12, CXCL16, FAS, HMGB1, ICAM1, TLR4, VCAM1
